# attenuated change in cell size at division upon shift to poor nitrogen source

Organism: Schizosaccharomyces pombe
Source: PomBase single-locus phenotype annotations

A cell phenotype observed in the vegetative growth phase of the life cycle in which cells do not change the length at which they divide to the same extent as normal upon shifting from a good nitrogen source to a poor nitrogen source. Normally, cells divide at a smaller size after shifting to a poor nitrogen source; in mutants the size difference is less pronounced between media with good versus poor nitrogen sources. Good (or rich) nitrogen sources are distinguished from poor sources based on how readily nitrogen is assimilated into cellular metabolism. In microorganisms, good nitrogen sources generally support higher cell population growth rates than poor sources. In fission yeast, cells divide at a smaller size when grown on a poor nitrogen source than in nitrogen-rich media; proline is commonly used as a poor nitrogen source.

Genes whose perturbation gives this phenotype (8):
- amk2 (serine/threonine protein kinase AMPK (beta) regulatory subunit Amk2): amk2delta (deletion, microscopy) PMID:25639242
- cbs2 (protein kinase activator): cbs2delta (deletion, microscopy) PMID:25639242
- ckk2 (calcium/calmodulin-dependent (CaMKK) protein kinase kinase Ckk2/Ppk34): ckk2delta (deletion, microscopy) PMID:25639242
- rhb1 (Rheb GTPase Rhb1): rhb1-GS (amino_acid_mutation, Not assayed or wild type, microscopy) PMID:25639242
- ssp1 (calcium/calmodulin-dependent (CaMKK) protein kinase Ssp1): ssp1delta (deletion, microscopy) PMID:25639242
- ssp2 (AMP-activated serine/threonine-protein kinase catalytic subunit Ssp2): ssp2delta (deletion, microscopy) PMID:25639242
- tsc1 (Rheb GAP, hamartin Tsc1): tsc1delta (deletion, microscopy) PMID:25639242
- tsc2 (Rheb GAP, tuberin Tsc2): tsc2delta (deletion, microscopy) PMID:25639242

Identifier: FYPO:0007434
Synonyms: attenuated change in cell size at division upon shift to poor nitrogen source during vegetative growth; decreased change in cell length at division after shift to poor nitrogen source
Parent terms: is a abnormal mitotic cell cycle regulation upon nitrogen source shift
